cotranslational protein targeting to membrane
Homo sapiens, miEAA, miRPathDB GO Biological process mature

microRNAs (28):
- hsa-miR-18a-3p
- hsa-miR-331-3p
- hsa-miR-16-5p
- hsa-miR-100-5p
- hsa-miR-423-5p
- hsa-miR-99a-5p
- hsa-miR-652-3p
- hsa-let-7a-5p
- hsa-miR-22-3p
- hsa-miR-92b-3p
- hsa-miR-92a-3p
- hsa-miR-4477a
- hsa-miR-26a-5p
- hsa-miR-423-3p
- hsa-miR-125b-5p
- hsa-miR-503-5p
- hsa-miR-186-5p
- hsa-miR-744-5p
- hsa-miR-149-5p
- hsa-miR-31-5p
- hsa-miR-766-3p
- hsa-miR-892b
- hsa-miR-1260b
- hsa-miR-324-3p
- hsa-miR-615-3p
- hsa-miR-484
- hsa-miR-25-3p
- hsa-miR-1180-3p
